Organism: Drosophila melanogaster
Source: FlyEnrichr library GO Biological Process GeneRIF
Set type: genes linked to the term through PubMed papers that mention both

Genes (11):
- PlexA (Plexin A)
- Sema1a (Semaphorin 1a)
- Strip (Striatin interacting protein)
- Lrp4 (LDL receptor related protein 4)
- hpo (hippo)
- alphaSnap (alpha Soluble NSF attachment protein)
- Srpk79D (Serine-arginine protein kinase at 79D)
- comt (comatose)
- Fife (fife)
- futsch (futsch)
- CG5188 (uncharacterized protein)

Set: terminal button organization (GO:0072553)
